Organism: Saccharomyces cerevisiae S288C
Source: Gene Ontology annotations
Aspect: cellular component
Evidence codes: IBA biological aspect of ancestor; IPI physical interaction

Genes annotated directly (2):
- GTB1 (Gtb1p): part of, IPI PMID:16373354; IPI with ROT2 PMID:16373354; IBA
- ROT2 (glucan 1,3-alpha-glucosidase ROT2): part of, IPI PMID:16373354; IPI with GTB1 PMID:16373354; IBA

GO term: glucosidase II complex
A heterodimeric complex that catalyzes the trimming of glucose residues from N-linked core glycans on newly synthesized glycoproteins.
Identifier: GO:0017177
Parent terms: is a endoplasmic reticulum protein-containing complex; is a glucosidase complex
